bronchiolitis obliterans
Drosophila melanogaster, Alliance of Genome Resources disease annotations

A obstructive lung disease involving obstruction of the bronchioles due to inflammation and fibrosis which occurs as a complication of various lung conditions or physiological insults.

Identifier: DOID:2799
Synonyms: bronchiolitis exudativa; bronchiolitis fibrosa obliterans; Constrictive Bronchiolitides; Constrictive Bronchiolitis; Exudative Bronchiolitides; Exudative Bronchiolitis
Parent terms: is a bronchiolitis; is a interstitial lung disease
Evidence codes: IEA electronic annotation

Associated genes (8):
- Acer (Angiotensin-converting enzyme-related): implicated via orthology, IEA based on Ace (Rno)
- Ance (Angiotensin converting enzyme): implicated via orthology, IEA based on Ace (Rno)
- CG11842 (uncharacterized protein): marker via orthology, IEA based on GZMB (Hsa)
- FoxP (Forkhead box P): marker via orthology, IEA based on Foxp3 (Rno)
- lectin-24A (lectin-24A): marker via orthology, IEA based on SFTPD (Hsa)
- Muc11A (Mucin 11A): marker via orthology, IEA based on MUC1 (Hsa)
- Muc12Ea (Mucin 12Ea): marker via orthology, IEA based on MUC1 (Hsa)
- Nos (Nitric oxide synthase): marker via orthology, IEA based on NOS2 (Hsa), Nos3 (Rno)
